Organism: Xenopus tropicalis
Source: Alliance of Genome Resources disease annotations
Evidence codes: IEA electronic annotation

Associated genes (1):
- p2rx2 (purinergic receptor P2X, ligand gated ion channel, 2): implicated via orthology, IEA based on P2RX2 (Hsa), P2rx2 (Mmu)

Disease: autosomal dominant nonsyndromic deafness 41
An autosomal dominant nonsyndromic deafness that is characterized by postlingual onset with flat progressive hearing loss and has material basis in autosomal dominant inheritance of heterozygous mutation in the purinergic receptor P2X 2 gene (P2RX2) on chromosome 12q24.
Identifier: DOID:0110567
Synonyms: autosomal dominant deafness 41; AUTOSOMAL DOMINANT NONSYNDROMIC HEARING LOSS 41; DFNA41; P2RX2-related condition
Parent terms: is a autosomal dominant nonsyndromic deafness
